Organism: Homo sapiens
Source: Enrichr library Rummagene signatures
Set type: gene sets mined from supplementary tables of open-access papers
Resource: https://rummagene.com/

Labelled up (18):
ACKR3 ACVR1B BUB1B-PAK6 CALCRL IGF1 IL6ST NDP NFYC NRG3 PAK6 PIK3CG PIK3R1 ROBO1 RXFP1 SCG2 SEMA3A TACR1 TEK

Gene list: PMC6797775-41398 2019 596 MOESM2 ESM.xlsx-ST6-SZ2 UP
Study: PMC6797775
